RNA splicing
Homo sapiens, Gene Ontology annotations

The process of removing sections of the primary RNA transcript to remove sequences not present in the mature form of the RNA and joining the remaining sections to form the mature form of the RNA.

Identifier: GO:0008380
Parent terms: is a RNA processing
Child terms with annotated genes: RNA splicing, via transesterification reactions (336); RNA splicing, via endonucleolytic cleavage and ligation (15)
Aspect: biological process
Evidence codes: IBA biological aspect of ancestor; IC inferred by curator; IDA direct assay; IEA electronic annotation; IMP mutant phenotype; ISS sequence or structural similarity; NAS non-traceable author statement; TAS traceable author statement

Genes annotated directly (85):
- ARL6IP4 (ARF like GTPase 6 interacting protein 4): involved in, TAS PMID:10708573
- ARVCF (ARVCF delta catenin family member): involved in, IMP PMID:24644279
- BCAS2 (BCAS2 pre-mRNA processing factor): involved in, TAS PMID:9731529
- CCAR2 (cell cycle and apoptosis regulator 2): involved in, IMP PMID:22446626
- CELF3 (CUGBP Elav-like family member 3): involved in, IMP PMID:17725984
- DDX23 (DEAD-box helicase 23): involved in, TAS PMID:9409622
- DDX39B (DExD-box helicase 39B): involved in, IDA PMID:18593880
- DDX47 (DEAD-box helicase 47): involved in, IMP PMID:16963496
- DHX15 (DEAH-box helicase 15): involved in, IC PMID:15146077
- DHX16 (DEAH-box helicase 16): involved in, TAS PMID:9547260
- DHX8 (DEAH-box helicase 8): involved in, TAS PMID:7935475
- FUS (FUS DNA/RNA binding protein): involved in, IDA PMID:26124092; IEA
- GEMIN2 (gem nuclear organelle associated protein 2): involved in, TAS PMID:9323129
- HNRNPC (heterogeneous nuclear ribonucleoprotein C): involved in, TAS PMID:3110598
- HNRNPH3 (heterogeneous nuclear ribonucleoprotein H3): involved in, TAS PMID:8999868
- IVNS1ABP (influenza virus NS1A binding protein): involved in, IMP PMID:23825951; TAS PMID:9696811
- KHSRP (KH-type splicing regulatory protein): involved in, TAS PMID:10911989
- LSM1 (LSM1 homolog, mRNA degradation associated): involved in, TAS PMID:10369684
- LSM4 (LSM4 homolog, U6 small nuclear RNA and mRNA degradation associated): involved in, TAS PMID:10523320
- LSM6 (LSM6 homolog, U6 small nuclear RNA and mRNA degradation associated): involved in, TAS PMID:10523320
- LUC7L3 (LUC7 like 3 pre-mRNA splicing factor): involved in, IMP PMID:10631324
- MAGOH (mago homolog, exon junction complex subunit): involved in, IEA; IBA
- MAGOHB (mago homolog B, exon junction complex subunit): involved in, IEA; IBA
- MBNL1 (muscleblind like splicing regulator 1): involved in, IDA PMID:18335541
- MPHOSPH10 (M-phase phosphoprotein 10): involved in, NAS PMID:9450966
- NCBP1 (nuclear cap binding protein subunit 1): involved in, TAS PMID:8069914
- NOL3 (nucleolar protein 3): involved in, TAS PMID:10196175
- NONO (non-POU domain containing octamer binding): involved in, TAS PMID:8371983
- NOVA1 (NOVA alternative splicing regulator 1): involved in, TAS PMID:8398153
- NRDE2 (NRDE-2, necessary for RNA interference, domain containing): involved in, IMP PMID:30538148
- PDCD7 (programmed cell death 7): involved in, IC PMID:15146077
- PPARGC1A (PPARG coactivator 1 alpha): involved in, TAS PMID:12588810
- PPIG (peptidylprolyl isomerase G): involved in, TAS PMID:9153302
- PPP1R9B (protein phosphatase 1 regulatory subunit 9B): involved in, NAS PMID:11278317
- PRPF18 (pre-mRNA processing factor 18): involved in, TAS PMID:9000057; IEA
- PRPF3 (pre-mRNA processing factor 3): involved in, TAS PMID:9328476
- PRPF4 (pre-mRNA splicing tri-snRNP complex factor PRPF4): involved in, TAS PMID:9328476
- PRPF6 (pre-mRNA processing factor 6): involved in, NAS PMID:10788320
- PRPF8 (pre-mRNA processing factor 8): involved in, TAS PMID:9774689
- PTBP1 (polypyrimidine tract binding protein 1): involved in, TAS PMID:1906036
- RNPC3 (RNA binding region (RNP1, RRM) containing 3): involved in, IC PMID:15146077; IEA
- RNPS1 (RNA binding protein with serine rich domain 1): involved in, TAS PMID:9580558
- RP9 (RP9 pre-mRNA splicing factor): involved in, TAS PMID:15652350; IEA
- RRAGC (Ras related GTP binding C): involved in, NAS PMID:11073942
- RSRC1 (arginine and serine rich coiled-coil 1): acts upstream of or within, IDA PMID:15798186
- SCAF11 (SR-related CTD associated factor 11): involved in, IDA PMID:9447963
- SCNM1 (sodium channel modifier 1): involved in, IEA; IBA
- SF3B1 (splicing factor 3b subunit 1): involved in, IC PMID:27720643
- SF3B2 (splicing factor 3b subunit 2): involved in, TAS PMID:8566756
- SF3B3 (splicing factor 3b subunit 3): involved in, IC PMID:27720643
- SF3B4 (splicing factor 3b subunit 4): involved in, TAS PMID:7958871
- SFPQ (splicing factor proline and glutamine rich): involved in, TAS PMID:8449401
- SLU7 (spliceosome associated SLU7): involved in, IEA
- SNRNP25 (small nuclear ribonucleoprotein U11/U12 subunit 25): involved in, IC PMID:15146077
- SNRNP27 (small nuclear ribonucleoprotein U4/U6.U5 subunit 27): involved in, IEA
- SNRNP35 (small nuclear ribonucleoprotein U11/U12 subunit 35): involved in, IC PMID:15146077
- SNRNP40 (small nuclear ribonucleoprotein U5 subunit 40): involved in, TAS PMID:9774689
- SNRNP48 (small nuclear ribonucleoprotein U11/U12 subunit 48): involved in, IC PMID:15146077
- SNRPA1 (small nuclear ribonucleoprotein polypeptide A'): involved in, TAS PMID:2928112
- SNRPB (small nuclear ribonucleoprotein polypeptides B and B1): involved in, TAS PMID:2531083; IEA
- SNRPD1 (small nuclear ribonucleoprotein D1 polypeptide): involved in, TAS PMID:1701240
- SNRPD2 (small nuclear ribonucleoprotein D2 polypeptide): involved in, TAS PMID:1701240; IEA
- SNRPD3 (small nuclear ribonucleoprotein D3 polypeptide): involved in, TAS PMID:1701240
- SNRPF (small nuclear ribonucleoprotein polypeptide F): involved in, IMP PMID:7744013
- SNRPG (small nuclear ribonucleoprotein polypeptide G): involved in, TAS PMID:7744013
- SNRPN (small nuclear ribonucleoprotein polypeptide N): involved in, TAS PMID:1533223; IEA
- SRPK1 (SRSF protein kinase 1): involved in, TAS PMID:8208298
- SRPK2 (SRSF protein kinase 2): involved in, IDA PMID:9472028
- SRRM1 (serine and arginine repetitive matrix 1): involved in, TAS PMID:9531537
- SRRM3 (serine/arginine repetitive matrix 3): involved in, IMP PMID:36759540
- SRSF11 (serine and arginine rich splicing factor 11): involved in, TAS PMID:1896467; IEA
- SRSF2 (serine and arginine rich splicing factor 2): involved in, TAS PMID:8530103
- SRSF4 (serine and arginine rich splicing factor 4): involved in, TAS PMID:8321209
- SRSF7 (serine and arginine rich splicing factor 7): involved in, IDA PMID:8013463
- SYNCRIP (synaptotagmin binding cytoplasmic RNA interacting protein): involved in, TAS PMID:9847309
- TARDBP (TAR DNA binding protein): involved in, IDA PMID:11285240; IEA
- TCERG1 (transcription elongation regulator 1): involved in, IDA PMID:20215116
- U2AF1 (U2 small nuclear RNA auxiliary factor 1): involved in, TAS PMID:1388271
- U2AF2 (U2 small nuclear RNA auxiliary factor 2): involved in, IEA
- USB1 (U6 snRNA biogenesis phosphodiesterase 1): involved in, IMP PMID:22899009
- USP39 (ubiquitin specific peptidase 39): involved in, TAS PMID:10022888
- ZCRB1 (zinc finger CCHC-type and RNA binding motif containing 1): involved in, IC PMID:15146077
- ZMAT5 (zinc finger matrin-type 5): involved in, IC PMID:15146077
- ZNF638 (zinc finger protein 638): involved in, TAS PMID:8647861; IEA
- ZRSR2 (zinc finger CCCH-type, RNA binding motif and serine/arginine rich 2): involved in, IC PMID:15146077

Genes annotated directly: involved in, IBA (6):
ACIN1, GPATCH11, RBM8A, SMU1, WBP11, WBP4

Genes annotated directly: involved in, ISS (4):
- CDK12 (cyclin dependent kinase 12)
- NCBP2 (nuclear cap binding protein subunit 2)
- PRMT1 (protein arginine methyltransferase 1)
- WT1 (WT1 transcription factor)

Further genes annotated to more specific terms (284):
ENO1-AS1, LINC00471, USP4, CDC5L, LOC105370614, TSEN54, LINC00265, DDX20, WDR77, LINC01780, TSLIG3A, METTL14, LOC105370088, PRP4K, DBR1, Homo sapiens (human) non-protein coding lnc-SERHL2-4:2, LOC105375683, RBM44, LINC03126, RBM42, PAXBP1, RNVU1-30, RBMX2, RBMY1E, HNRNPR,
SRSF5, SFSWAP, NKAP, PSIP1, FRA10AC1, LOC124903091, Homo sapiens (human) HSALNT0290308, Homo sapiens (human) HSALNT0098818, GPKOW, LOC124904135, XAB2, OVAAL, SMNDC1, DCPS, USP49, LOC100132062, HTATSF1, BCLAF3, CTNNBL1, DDX39A, PRPF38A, SF3A2, HNRNPA1, CELF2, DHX40,
TFIP11, SNRPB2, FAM32A, MFAP1, TRA2A, COIL, USP2-AS1, SMN1, KIN, LSM7, SRSF6, SF3B5, Homo sapiens (human) non-protein coding lnc-SERHL2-4:1, PYROXD1, AAR2, CWC25, LOC105370449, LINC02580, Homo sapiens (human) non-coding RNA, LINC00910, LOC124904972, GEMIN4, RSRP1, GEMIN5, RBMX,
Homo sapiens (human) HSALNT0290309, ZNF830, CLNS1A, LSM5, SRSF12, SNW1, Homo sapiens (human) novel transcript, antisense to SNX6, PRPF38B, PUF60, EIF4A3, HNRNPA3, CDK13, C9orf78, Homo sapiens (human) HSALNT0290304, TSEN2, RBMXL3, CDC40, SF3B6, SYF2, UBL5, CRNKL1, FRG1, CASC3, ZMAT2, RNF113B,
CWC15, CLP1, SETX, SF1, HNRNPH1, CELF5, YTHDC1, YJU2B, METTL16, LOC124906134, PRMT7, PSME3IP1, LOC124906376, Homo sapiens (human) HSALNT0209346, HNRNPUL2, TRPT1, RBMY1F, TSEN34, CCDC12, TXNL4A, SRSF10, BUD31, RBM17, HNRNPU, SDE2,
RBMY1A1, LOC107986528, MTREX, GEMIN7, ZRSR2P1, SF3A1, ARMC7, SNRPC, CIRSR, CYP1B1-AS1, CWC27, HNRNPUL1, Homo sapiens (human) novel transcript, RBMXL2, SNU13, PQBP1, CELF6, PPIH, GPATCH1, PABPC1, SNRPE, CWF19L1, LOC105377596, PRPF40A, DDX5,
RBM20, CWF19L2, DNAJC17, Homo sapiens (human) RNA, U12 small nuclear, LOC107986337, LOC124904137, RBM14, LOC124904613, GEMIN6, PRPF31, CLASRP, SNRPGP15, DDX41, GCFC2, RBM3, PPIE, LOC107984784, DDX17, RTRAF, AQR, DDX46, METTL3, LSM3, HNRNPA1L2, BUD13,
LSM8, TGS1, RBMXL1, DHX38, IK, RBMY1D, ZCCHC8, TSLIG1, LOC105378690, RBM6, ILF3, ERN1, EFTUD2, PRPF39, PPIL3, Homo sapiens (human) HSALNT0290307, RBM10, GEMIN8, HNRNPF, LINC01138, SNIP1, SNRNP200, TAF12-DT, DHX35, DDX42,
SRRM2, Homo sapiens (human) RNA, U11 small nuclear, LUC7L2, PRPF40B, SRPK3, NOVA2, LOC124902190, U2AF1L4, HNRNPA1L3, CELF4, LOC124903931, SART3, WDR83, CACTIN, TTTY14, Homo sapiens (human) ncRNA, ZC3H14, C1RL-AS1, STRAP, RALY, PPIL2, RBMY1C, Homo sapiens (human) HSALNT0278423, CWC22, DDX1,
SF3A3, PLRG1, PHF5A, WDR70, SNRNP70, KHDC4, LINC00869, CELF1, CD2BP2, NCBP2L, Homo sapiens (human) HSALNT0143440, LOC100128988, YJU2, Homo sapiens (human) non-protein coding lnc-HM13-3:1, PRPF19, HNRNPK, PPIL1, TXNL4B, WEE2-AS1, ATP1A1-AS1, PRMT5, Homo sapiens (human) HSALNT0290310, QKI, HNRNPM, PPIL4,
RBM41, SNRPA, CENATAC, RBM5, CRIPT, PNN, PRKRIP1, TSEN15, TSLIG2, HNRNPA2B1, CIRBP, ESS2, RBM22, TRA2B, ISY1, RBMY1B, LUC7L, TSSC4, RTCB, LOC124905314, PVT1, RBM48, PPWD1, Homo sapiens (human) HSALNT0001802, SART1,
TSLIG3B, DHX9, LSM2, RNF113A, HSPA8, Homo sapiens (human) HSALNT0001803, SRSF9, SRSF1, NUCLEOLIN
